# SPRY1

Organism: Homo sapiens
Source: Harmonizome dataset Pathway Commons Protein-Protein Interactions
Set type: interacting protein
Association: protein-protein associations from low-throughput or high-throughput protein-protein interaction data
Measurement: association by data aggregation

sprouty homolog 1, antagonist of FGF signaling (Drosophila).  (NCBI Entrez Gene Database, 10252)

Genes (48):
- ATXN7 (ataxin 7)
- BAG3 (BAG cochaperone 3)
- CACNA1A (calcium voltage-gated channel subunit alpha1 A)
- CBL (Cbl proto-oncogene)
- CBLB (Cbl proto-oncogene B)
- EGF (epidermal growth factor)
- EGFR (epidermal growth factor receptor)
- ELAVL1 (ELAV like RNA binding protein 1)
- ERBB2 (erb-b2 receptor tyrosine kinase 2)
- ERBB3 (erb-b2 receptor tyrosine kinase 3)
- ERBB4 (erb-b2 receptor tyrosine kinase 4)
- FGFR1 (fibroblast growth factor receptor 1)
- FGFR2 (fibroblast growth factor receptor 2)
- FGFR3 (fibroblast growth factor receptor 3)
- FGFR4 (fibroblast growth factor receptor 4)
- FRS2 (fibroblast growth factor receptor substrate 2)
- GEMIN4 (gem nuclear organelle associated protein 4)
- GRAP (GRB2 related adaptor protein)
- GRB2 (growth factor receptor bound protein 2)
- HRG (histidine rich glycoprotein)
- KPNA2 (karyopherin subunit alpha 2)
- LAT (linker for activation of T cells)
- MAP4K1 (mitogen-activated protein kinase kinase kinase kinase 1)
- NEDD4 (NEDD4 E3 ubiquitin protein ligase)
- PIK3C2A (phosphatidylinositol-4-phosphate 3-kinase catalytic subunit type 2 alpha)
- PIK3C2B (phosphatidylinositol-4-phosphate 3-kinase catalytic subunit type 2 beta)
- PIK3C3 (phosphatidylinositol 3-kinase catalytic subunit type 3)
- PIK3CA (phosphatidylinositol-4,5-bisphosphate 3-kinase catalytic subunit alpha)
- PIK3CB (phosphatidylinositol-4,5-bisphosphate 3-kinase catalytic subunit beta)
- PIK3CD (phosphatidylinositol-4,5-bisphosphate 3-kinase catalytic subunit delta)
- PIK3CG (phosphatidylinositol-4,5-bisphosphate 3-kinase catalytic subunit gamma)
- PLCG1 (phospholipase C gamma 1)
- PLCG2 (phospholipase C gamma 2)
- PTPN6 (protein tyrosine phosphatase non-receptor type 6)
- RASA1 (RAS p21 protein activator 1)
- RASA2 (RAS p21 protein activator 2)
- RASA4 (RAS p21 protein activator 4)
- RASA4B (RAS p21 protein activator 4B)
- SH3KBP1 (SH3 domain containing kinase binding protein 1)
- SHC1 (SHC adaptor protein 1)
- SHC3 (SHC adaptor protein 3)
- SOCS4 (suppressor of cytokine signaling 4)
- SOS1 (SOS Ras/Rac guanine nucleotide exchange factor 1)
- SOS2 (SOS Ras/Rho guanine nucleotide exchange factor 2)
- SPRY2 (sprouty RTK signaling antagonist 2)
- STAT3 (signal transducer and activator of transcription 3)
- TESK1 (testis associated actin remodelling kinase 1)
- YY1 (YY1 transcription factor)

Link: http://www.ncbi.nlm.nih.gov/gene/10252
